Organism: Mus musculus
Source: miEAA, GO Annotations indirect mature

microRNAs (10):
mmu-miR-1192 mmu-miR-221-3p mmu-miR-222-3p mmu-miR-223-3p mmu-miR-495-3p mmu-miR-503-5p mmu-miR-741-3p mmu-miR-743a-3p mmu-miR-743b-3p mmu-miR-7b-5p

microRNA set: cellular response to antibiotic (GO:0071236)
